GO term: response to reactive oxygen species
Species: Pseudomonas aeruginosa PAO1
Database: Gene Ontology annotations
Description: Any process that results in a change in state or activity of a cell or an organism (in terms of movement, secretion, enzyme production, gene expression, etc.) as a result of a reactive oxygen species stimulus. Reactive oxygen species include singlet oxygen, superoxide, and oxygen free radicals.
Identifier: GO:0000302
Synonyms: response to active oxygen species; response to AOS; response to reactive oxidative species; response to reactive oxygen intermediate; response to ROI; response to ROS
Parent terms: is a response to oxidative stress; is a response to oxygen-containing compound
Child terms with annotated genes: response to oxygen radical (4); cellular response to reactive oxygen species (6); response to hydrogen peroxide (4); response to hypochlorite (2)
Aspect: biological process
Evidence codes: IEA electronic annotation

Genes annotated directly (1):
- ahpF (alkyl hydroperoxide reductase): involved in, IEA

Further genes annotated to more specific terms (10):
katB, katA, PA0327, msrA, sodB, tpx, sodA, trxB1, trxB2, PA2827
